Transcription factor: CBLL2 (Cbl proto-oncogene like 2)
Species: Homo sapiens
Database: ChEA3, ARCHS4 co-expression library
Content: the 300 genes whose expression follows the factor's most closely across public RNA-seq samples

Co-expressed genes (300):
MYO5BP3, OFD1P13Y, OFD1P11Y, ZNF646P1, DNM1P17, SLC2AXP1, ATP5F1AP8, OR4C15, OR4A17P, MTCYBP9, DDX11L5, MYH13, CBX1P3, OR4K7P, RPS3AP2, MAGEB6B, FTLP16, CCDC170, OR10H3, FLYWCH1P1, CNPY1, SHLD3, UQCRC2P1, ZNF471, TENT5D,
SIRPB3P, DDX18P1, OR10Z1, TRMT112P7, USP17L10, SAGE2P, RPF2P2, TRPC6P1, FAUP2, ATP6V0E1P2, KRT8P51, USP41P, OR4K6P, SHC4, TRIM60P9Y, MROH3P, TARDBPP1, ST7, ADIPOR1P1, NPBWR2, DNM1P46, KRTAP24-1, OR10J4, MRM3P1, MED6P1,
OR2S1P, OR3A5P, OR52J2P, OR52J1P, KRT8P35, ELOA3BP, SLC18A1, HARBI1, PIP5KL1, MTND5P18, SNHG33, ZNF123P, ZNF273, RPL13AP25, ST6GALNAC2P1, CEP295NL, OR1L8, ZNF804B, OR6S1, NCAPGP2, HNRNPRP1, SAPCD2P4, FSD2, MTCYBP10, ESPNP,
OR8H1, OR1A2, SLC35G4, DEPDC1B, ADM2, MTCL1P1, OR13C6P, OR10G1P, OR1R1, EDDM3DP, THRAP3P1, LRRC34P2, RIC3, TRIM17, STK3, OR7C2, SLC22A20P, HOXD12, FAM228B, NUTM2B, GOLGA8F, DEFA7P, PPP1R26P4, TRIM23, TTLL13,
ESRRAP2, FRK, P2RY4, CTBP2P2, REXO1L6P, CNGA2, PTCHD1, GTF2IRD2P1, OR2AI1P, GPR25, PPEF1, TRIM31, CNN2P10, HSPE1P22, VDAC1P12, ELL2P1, FRG1HP, SEC11B, DKC1, ZNF736P6Y, OR5M13P, NPIPA3, MYOM3, SLCO1B7, OR7E145P,
MFAP3, SLC22A25, PSAT1P1, PPP1R26P2, RXFP3, DNM1P49, HSBP1L1, OR13F1, PLEKHA3P1, HSPD1P21, FAM47B, TOPAZ1, OR51A1P, SPATA21, CIMAP1A, EFCAB3, PABPC1P12, TUBB8P4, SLC47A1P1, GLUD1P5, ATP1B3P1, PSG10P, RD3, CEACAM8, ERICH6,
OR10W1, VN1R25P, REM1, GPR151, OR14C36, DCP1A, FAM218BP, EI24P3, SALL4P6, CCDC185, TNRC18P1, CALHM4, RPL7AP14, COX6B1P2, CHAF1B, IGLVIV-65, DBF4P1, OR52J3, CCER1, MYH16, THAP12P6, UBAP2L, CGB1, NDUFB9P3, NLRP9P1,
KRT8P5, MS4A4E, FOXR2, OR7A11P, MTND5P19, SLC5A8, OR8K2P, MTCO3P11, OR11H1, TUT1, BAK1P2, HOMER2P1, ACTR3BP6, LYZL1, GALNTL5, TMEM278, SLC25A53, ZNF429, KLK14, SATL1, ZDHHC20P2, TREML4, KRT8P37, PRPS1P1, ESCO1,
KCNV2, OR2J2, CYP21A1P, SRPX2, KLHDC7A, FEM1AP4, IL1RAP, OR4D6, GET1P1, DRC11L, WDR87, MYO5B, RTP5, BCL9P1, ZEB2P1, MESTP1, FTH1P26, FGGY, OR7E23P, WWP1P1, GPLD1, ZNF670-ZNF695, LRRC37A6P, CYB5R2, OR7C1,
H1-7, HTR5A, MTCO3P12, POTEC, CCDC40, ELAVL2, SLC20A1P1, DGKG, SOWAHA, OPRM1, FABP3P2, KRT37, DLX4, SPATA12, CAPS2, TSGA10, COL19A1, BPIFB9P, OR4N3P, VN1R10P, TAF1D, HMGB3P19, ENPP7P10, CDCP2, APOL4,
MSNP1, AMN1, CCDC90B, PPBPP1, UHRF2P1, SMARCE1P4, SPANXN1, OR1P1, ZNF486, ABHD17AP6, MTATP6P11, RPAP2, OR2J1, CYP3A5, DNAH17, RGMA, PRSS38, GABRQ, ZNF736, TARS3, FDPSP5, RPL17P35, MTCO2P20, TPPP2, KRT8P10,
KRT8P17, VN1R37P, SRGAP1, FAM187B2P, GOLGA6C, KRT40, HSPE1P23, OR4A2P, HMGB3P12, DRC8, PRND, FAF2P1, TIMM17BP1, RAD23BP1, CCDC30, NSMCE2, KRT8P23, DNM1P47, TUBB4BP3, OR4A4P, IRAK2, OFD1P10Y, ZNF773, TRIM73, PKIB
